abnormal interleukin-1 alpha secretion
Mus musculus (genes given as human orthologs), Harmonizome dataset MPO Gene-Phenotype Associations

anomaly in the production or release of an interleukin-1 subtype that occurs as a membrane-bound pro-protein form that is cleaved by proteases to form a secreted mature form; both membrane-bound and secreted forms of interleukin-1alpha are biologically active (Mammalian Phenotype Ontology, MP_0008653)

Link: http://www.informatics.jax.org/searches/Phat.cgi?id=MP:0008653
Set type: phenotype
Association: gene-phenotype associations from phenotyping studies of knockout mice
Measurement: association by various assays depending on phenotype

Genes (10):
CLEC6A, CD300LF, CASP4, IL33, PYCARD, NLRP1, CXCL6, BPIFA1, MEFV, MMP1
